Relations of Homo sapiens RAB23 in MSigDB transcription factor motif sets, through Pathway Commons

RAB23 has its expression controlled by FOXO4.